positive regulation of G2/M transition of mitotic cell cycle
Xenopus laevis, Gene Ontology annotations

Any signaling pathway that activates or increases the activity of a cell cycle cyclin-dependent protein kinase to modulate the switch from G2 phase to M phase of the mitotic cell cycle.

Identifier: GO:0010971
Synonyms: positive regulation of mitotic entry
Parent terms: is a regulation of G2/M transition of mitotic cell cycle; is a positive regulation of mitotic cell cycle phase transition; is a positive regulation of cell cycle G2/M phase transition
Regulates: positively regulates G2/M transition of mitotic cell cycle
Aspect: biological process
Evidence codes: ISS sequence or structural similarity

Genes annotated directly (2):
- ccnd1.L (cyclin D1 L homeolog): acts upstream of or within, ISS
- cdc25c.S (cell division cycle 25C S homeolog): acts upstream of or within, ISS
